Skin/Hair/Eye Pigmentation, Variation In, 1
Rattus norvegicus, Rat Genome Database disease ontology annotations

Identifier: DOID:9000752
Synonyms: BEY2; BROWN EYE COLOR 2; EYCL3; EYE COLOR 3; EYE COLOR, BLUE/NONBLUE; EYE COLOR, BROWN/BLUE
Parent terms: is a pigmentation disease; is a Skin Abnormalities
Evidence codes: ISO sequence orthology

Genes annotated directly (3):
- Irf4 (interferon regulatory factor 4): ISO from ClinVar PMID:25741868
- Oca2 (OCA2 melanosomal transmembrane protein): ISO from OMIM; ISO from ClinVar PMID:10649493
- Herc2 (HECT and RLD domain containing E3 ubiquitin protein ligase 2): ISO from OMIM; ISO from ClinVar PMID:25741868
